Supraumbilical Midabdominal Raphe and Facial Cavernous Hemangiomas
Homo sapiens, Rat Genome Database disease ontology annotations

Identifier: DOID:9004125
Synonyms: Cavernous Hemangiomas of Face and Supraumbilical Midline Raphe; cavernous hemangiomas of face, supraumbilical midline raphe; Raphe, supraumbilical midline, with cavernous facial hemangiomas; Sternal nonunion with supraumbilical raphe
Parent terms: is a cavernous hemangioma; is a Facial Neoplasms
Evidence codes: IAGP association of genotype and phenotype

Genes annotated directly (6):
- COL4A1 (collagen type IV alpha 1 chain): IAGP from ClinVar PMID:17078022
- MACF1 (microtubule actin crosslinking factor 1): IAGP from ClinVar PMID:31474318
- MECP2 (methyl-CpG binding protein 2): IAGP from ClinVar PMID:25741868
- NOTCH1 (notch receptor 1): IAGP from ClinVar PMID:25741868
- PAH (phenylalanine hydroxylase): IAGP from ClinVar PMID:10479481
- RFT1 (RFT1 glycolipid translocator homolog): IAGP from ClinVar PMID:28940310
